Organism: Caenorhabditis elegans
Source: WormEnrichr library Coexpression Predicted GO Molecular Function 2018
Set type: genes predicted for the term from their co-expression with genes already linked to it

Genes (54):
- cdk-1 (Cyclin-dependent kinase 1)
- ced-9 (Apoptosis regulator ced-9)
- fsn-1 (F-box/SPRY domain-containing protein 1)
- rfc-3 (Replication factor C subunit 3)
- rae-1 (mRNA export factor rae-1)
- rpb-3 (DNA-directed RNA polymerase RpoA/D/Rpb3-type domain-containing protein)
- cyk-4 (Rac GTPase-activating protein 1)
- mcm-10 (Protein MCM10 homolog)
- act-2 (Actin-2)
- ani-1 (Anillin-like protein 1)
- cyb-1 (G2/mitotic-specific cyclin-B1)
- rcor-1 (REST corepressor rcor-1)
- rfc-1 (Replication factor C subunit 1)
- cdc-25.1 (M-phase inducer phosphatase cdc-25.1)
- wdr-5.1 (WD repeat-containing protein wdr-5.1)
- tbp-1 (TATA-box-binding protein)
- swsn-2.2 (SWI/SNF chromatin-remodeling accessory subunit 2)
- wee-1.3 (Membrane-associated tyrosine- and threonine-specific cdc2-inhibitory kinase wee-1.3)
- scc-1 (Sister chromatid cohesion protein 1)
- inx-22 (Innexin)
- gld-3 (Defective in germ line development protein 3)
- tba-1 (Tubulin alpha chain)
- unc-59 (Septin)
- zen-4 (Kinesin-like protein)
- dscc-1 (Sister chromatid cohesion protein DCC1)
- sup-17 (Disintegrin and metalloproteinase domain-containing protein 10 homolog)
- drsh-1 (Ribonuclease 3)
- puf-7 (Pumilio domain-containing protein 7)
- rad-51 (DNA repair protein RAD51 homolog)
- pie-1 (Pharynx and intestine in excess protein 1)
- ari-1.4 (Ariadne domain-containing protein;RBR-type E3 ubiquitin transferase)
- lex-1 (Tat-binding homolog 7)
- icp-1 (Inner centromere protein ARK-binding domain-containing protein)
- T07F8.4 (ELM2 domain-containing protein)
- mes-4 (Histone-lysine N-methyltransferase mes-4)
- F56F11.4 (AAA+ ATPase domain-containing protein)
- bub-3 (Mitotic checkpoint protein bub-3)
- mei-1 (Meiotic spindle formation protein mei-1)
- bath-42 (BTB and MATH domain-containing protein 42)
- mdt-8 (Mediator of RNA polymerase II transcription subunit 8)
- tsp-12 (Tetraspanin-12)
- lin-54 (CRC domain-containing protein;Protein lin-54)
- mex-5 (Zinc finger protein mex-5)
- dut-1 (dUTP diphosphatase)
- cyb-2.2 (Cyclin N-terminal domain-containing protein)
- ergo-1 (Piwi domain-containing protein;Piwi-like protein ergo-1)
- ran-1 (GTP-binding nuclear protein ran-1)
- pcn-1 (Proliferating cell nuclear antigen)
- pig-1 (Maternal embryonic leucine zipper kinase)
- plk-1 (Serine/threonine-protein kinase plk-1)
- ssup-72 (RNA polymerase II subunit A C-terminal domain phosphatase ssup-72)
- puf-6 (Pumilio domain-containing protein 6)
- mig-5 (Segment polarity protein dishevelled homolog mig-5)
- zipt-2.4 (Zinc transporter ZIP3)

Gene list: mRNA binding (GO:0003729)
